Organism: Homo sapiens
Source: Harmonizome dataset DisGeNET Gene-Disease Associations
Set type: disease
Association: gene-disease associations curated from genetic association studies
Measurement: genetic association by data aggregation from genome-wide association and other genetic association studies

Genes (8):
- BMP2 (bone morphogenetic protein 2)
- CYP26C1 (cytochrome P450 family 26 subfamily C member 1)
- FBN1 (fibrillin 1)
- GH1 (growth hormone 1)
- IGF1 (insulin like growth factor 1)
- IGF1R (insulin like growth factor 1 receptor)
- NPR2 (natriuretic peptide receptor 2)
- SHOX (SHOX homeobox)

Gene list: Short Stature Homeobox Deficiency
Link: https://www.disgenet.org/browser/0/1/0/C3897045
